# neurodevelopmental disorder with seizures and joint laxity

Organism: Rattus norvegicus
Source: Rat Genome Database disease ontology annotations
Evidence codes: ISO sequence orthology

An autosomal dominant intellectual developmental disorder characterized by global developmental delay, impaired intellectual development, seizures, joint hypermobility, hypotonia, macrocephaly, and failure to thrive that has material basis in heterozygous mutation in the RNU5B-1 gene on chromosome 15q22.

Genes annotated directly (1):
- Rnu5b1 (RNA, U5B small nuclear 1): ISO from ClinVar; ISO from OMIM

Identifier: DOID:0070817
Synonyms: NEDSJL
Parent terms: is a autosomal dominant intellectual developmental disorder; is a epilepsy; is a Joint Instability
